PMC10363146-41598 2023 38681 MOESM1 ESM.pdf-425-MAPKAPK2 MAPKAPK2
Homo sapiens, Enrichr library Rummagene kinases

Study: PMC10363146
Set type: gene sets mined from supplementary tables of open-access papers
Resource: https://rummagene.com/

Genes (27):
CASP3, CMKLR1, CATSPER1, FBXL7, IL17B, NLRC4, RAPGEF5, CACNA1G, KLRB1, CASP4, PDP1, OSM, NUTF2, LPXN, TMEM131L, EVI2A, STAG3, BRSK1, SMARCD1, WDR62, ZNF423, TLR4, ADCY3, CASP5, FRMD5,
FES, HGSNAT
